closure of optic fissure
Danio rerio, FishEnrichr library Phenotype GeneRIF

Set type: genes linked to the term through PubMed papers that mention both

Genes (12):
pax2a, lmo2, ihha, bcl6aa, sfrp5, sfrp1a, sox11a, sox4a, gdf6a, fadd, ihhb, shha
